Set: MP_DECREASED_PROSTAGLANDIN_LEVEL
Species: Mus musculus
Database: MSigDB 2026.2.Mm, Mammalian Phenotype Ontology
Description: reduction in the amount in the body of any of a class of mediators with effects of vasodilation, vasoconstriction, and smooth muscle stimulation
Exact source: MP:0009815

Members (13):
Abcc4, Fads1, Fads2, Lepr, Lpar3, Nos3, Ptgdr2, Ptges, Ptges3, Ptgir, Ptgis, Ptgs1, Ptgs2
